# positive regulation of clathrin-dependent endocytosis

Organism: Saccharomyces cerevisiae S288C
Source: Gene Ontology annotations
Aspect: biological process
Evidence codes: IGI genetic interaction; IMP mutant phenotype

Any process that activates or increases the frequency, rate or extent of clathrin-mediated endocytosis.

Genes annotated directly (4):
- FPK1 (serine/threonine protein kinase FPK1): involved in, IMP PMID:28069741
- GLC7 (type 1 serine/threonine-protein phosphatase catalytic subunit GLC7): involved in, IGI with SCD5 PMID:12356757
- HRR25 (serine/threonine protein kinase HRR25): involved in, IMP PMID:25287303
- SCD5 (Scd5p): involved in, IGI with GLC7 PMID:12356757; IMP PMID:12356757

Identifier: GO:2000370
Synonyms: positive regulation of clathrin coated pit-dependent endocytosis; positive regulation of clathrin-mediated endocytosis
Parent terms: is a positive regulation of receptor-mediated endocytosis; is a regulation of clathrin-dependent endocytosis
Regulates: positively regulates clathrin-dependent endocytosis
